Organism: Xenopus tropicalis
Source: Gene Ontology annotations
Aspect: molecular function
Evidence codes: IBA biological aspect of ancestor

Genes annotated directly (3):
- slc13a3 (solute carrier family 13 (sodium-dependent dicarboxylate transporter), member 3): enables, IBA
- sfxn5 (sideroflexin 5): enables, IBA
- slc13a5 (solute carrier family 13 member 5): enables, IBA

Further genes annotated to more specific terms (1):
slc25a1

GO term: citrate transmembrane transporter activity
Enables the transfer of citrate, 2-hydroxy-1,2,3-propanetricarboxylate, from one side of a membrane to the other.
Identifier: GO:0015137
Parent terms: is a tricarboxylic acid transmembrane transporter activity
Child terms with annotated genes: citrate secondary active transmembrane transporter activity (1)
